Organism: Rattus norvegicus
Source: Rat Genome Database Pathway Ontology annotations
Evidence codes: ISO sequence orthology

Genes annotated directly (8):
- Dnm1l (dynamin 1-like): ISO PMID:21683788; ISO PMID:24442478
- Fis1 (fission, mitochondrial 1): ISO PMID:21683788; ISO PMID:24442478
- Gdap1 (ganglioside-induced differentiation-associated-protein 1): ISO PMID:21683788; ISO PMID:24442478
- Mff (mitochondrial fission factor): ISO PMID:21683788; ISO PMID:24442478
- Mief1 (mitochondrial elongation factor 1): ISO PMID:21683788; ISO PMID:24442478
- Mief2 (mitochondrial elongation factor 2): ISO PMID:21683788; ISO PMID:24442478
- Mtfp1 (mitochondrial fission process 1): ISO PMID:21683788; ISO PMID:24442478
- Sh3glb1 (SH3 domain -containing GRB2-like endophilin B1): ISO PMID:21683788; ISO PMID:24442478

Pathway: mitochondria fission pathway
The events leading to fission of mitochondria. Fission allows mitochondria to divide and grow and also to isolate and remove defective organelles.
Identifier: PW:0001998
Parent terms: part of mitochondria dynamics pathway
